# phosphatidylinositol 3-kinase complex, class IB

Organism: Macaca mulatta
Source: Gene Ontology annotations
Aspect: cellular component
Evidence codes: IBA biological aspect of ancestor; IEA electronic annotation

A class I phosphatidylinositol 3-kinase complex that possesses 1-phosphatidylinositol-4-phosphate 3-kinase activity; comprises a catalytic class IB phosphoinositide 3-kinase (PI3K) subunit and an associated regulatory subunit that is larger than, and unrelated to, the p85 proteins present in class IA complexes. Class IB PI3Ks are stimulated by G-proteins and do not interact with the SH2-domain containing adaptors that bind to Class IA PI3Ks.

Genes annotated directly (4):
- PIK3R6 (phosphoinositide-3-kinase regulatory subunit 6): part of, IEA
- PIK3CA (phosphatidylinositol-4,5-bisphosphate 3-kinase catalytic subunit alpha): part of, IBA
- PIK3R5 (phosphoinositide-3-kinase regulatory subunit 5): part of, IEA
- PIK3CG (phosphatidylinositol-4,5-bisphosphate 3-kinase catalytic subunit gamma): part of, IBA; IEA

Identifier: GO:0005944
Synonyms: 1-phosphatidylinositol-4-phosphate 3-kinase, class IB complex; class IB PI3K complex; phosphoinositide 3-kinase complex, class IB
Parent terms: is a phosphatidylinositol 3-kinase complex, class I
